microRNA set: Defective NEU1 causes sialidosis
Species: Homo sapiens
Database: miEAA, miRPathDB Reactome mature

microRNAs (1):
hsa-miR-155-5p
